Organism: Saccharomyces cerevisiae S288C
Source: Saccharomyces Genome Database phenotype annotations (part 9 of 11)

Genes whose perturbation gives this phenotype, continued:
- RPL6B: null, systematic mutation set, nitrogen limitation, gene critical for growth in nitrogen-limited medium PMID:40205732; null, systematic mutation set, sulfur limitation, gene critical for growth in sulfur-limited medium PMID:40205732
- DUR12: null, systematic mutation set, nitrogen limitation, gene critical for growth in nitrogen-limited medium PMID:40205732
- BOP2: null, systematic mutation set, sulfur limitation, gene critical for growth in sulfur-limited medium PMID:40205732
- SPC97: unspecified, classical genetics PMID:21573187
- SLY41: overexpression, systematic mutation set PMID:16455487
- ACK1 (Ack1p): overexpression, systematic mutation set PMID:16455487
- STE24: overexpression, systematic mutation set PMID:16455487
- RPL37A: overexpression, systematic mutation set PMID:16455487
- YML053C: null, systematic mutation set, nitrogen limitation, gene critical for growth in nitrogen-limited medium PMID:40205732
- YNL184C: null, systematic mutation set, sulfur limitation, gene critical for growth in sulfur-limited medium PMID:40205732
- DIA1: null, systematic mutation set, nitrogen limitation, gene critical for growth in nitrogen-limited medium PMID:40205732
- ADH3: overexpression, systematic mutation set PMID:16455487
- PUF3: overexpression, classical genetics, non-fermentable carbon source, slow growth PMID:32317286
- TPO2: overexpression, systematic mutation set PMID:16455487
- MSS4: overexpression, systematic mutation set PMID:16455487
- SUP35: overexpression, classical genetics, dosage-sensitive growth inhibition upon increasing expression coupled with increased Sup35p aggregat PMID:39912644
- TDH2: null, systematic mutation set, sulfur limitation, gene critical for growth in sulfur-limited medium PMID:40205732
- GIC2: overexpression, systematic mutation set PMID:16455487
- HMG1: overexpression, classical genetics, extreme growth defects at 30°C, and lack of growth at 37°C PMID:37154843
- RPS7A: overexpression, systematic mutation set PMID:16455487; null, systematic mutation set, nitrogen limitation, gene critical for growth in nitrogen-limited medium PMID:40205732
- AFB1 (Afb1p): null, systematic mutation set, nitrogen limitation, gene critical for growth in nitrogen-limited medium PMID:40205732
- CQD2: overexpression, classical genetics, strong growth defect when induced from the GAL1 promoter PMID:31483742; overexpression, classical genetics, reduced growth; exacerbated when CQD1 is also overexpressed PMID:37073556; null, systematic mutation set, sulfur limitation, gene critical for growth in sulfur-limited medium PMID:40205732
- FZO1: overexpression, systematic mutation set PMID:16455487; null, classical genetics PMID:19812251; reduction of function, classical genetics PMID:19812251; 1 more
- ARO8: null, systematic mutation set, nitrogen limitation, gene critical for growth in nitrogen-limited medium PMID:40205732
- UGO1: null, classical genetics, slow growth PMID:11274415
- NHP6B: overexpression, systematic mutation set PMID:16455487
- CHD1: reduction of function, systematic mutation set, grape juice (50%) PMID:34663920
- OST1: overexpression, systematic mutation set PMID:16455487
- CLB5: null, classical genetics, 10% increase in doubling time PMID:1387626; null, systematic mutation set, nitrogen limitation, gene critical for growth in nitrogen-limited medium PMID:40205732
- UTR1: null, classical genetics PMID:16760478
- YLR046C: overexpression, systematic mutation set PMID:16455487; null, systematic mutation set, nitrogen limitation, gene critical for growth in nitrogen-limited medium PMID:40205732; null, systematic mutation set, sulfur limitation, gene critical for growth in sulfur-limited medium PMID:40205732
- ACF4: null, systematic mutation set, sulfur limitation, gene critical for growth in sulfur-limited medium PMID:40205732
- PML1: overexpression, systematic mutation set PMID:16455487
- KTI11 (Kti11p): null, systematic mutation set, sulfur limitation, gene critical for growth in sulfur-limited medium PMID:40205732
- PUT4: overexpression, systematic mutation set PMID:16455487; null, systematic mutation set, sulfur limitation, gene critical for growth in sulfur-limited medium PMID:40205732
- SEC16: reduction of function, classical genetics PMID:31851588
- GIM5: null, systematic mutation set, sulfur limitation, gene critical for growth in sulfur-limited medium PMID:40205732
- ROT1: reduction of function, classical genetics PMID:16567426
- IRC8: null, large-scale survey, slow growth at 16, 28 and 36 deg C PMID:10407277
- SPS4: overexpression, systematic mutation set PMID:16455487; null, systematic mutation set, sulfur limitation, gene critical for growth in sulfur-limited medium PMID:40205732
- EXP1: null, systematic mutation set, sulfur limitation, gene critical for growth in sulfur-limited medium PMID:40205732
- SNF1: reduction of function, classical genetics PMID:8322516; null, classical genetics PMID:27864078
- OGG1: null, systematic mutation set, sulfur limitation, gene critical for growth in sulfur-limited medium PMID:40205732
- YHR022C-A (uncharacterized protein): null, systematic mutation set, sulfur limitation, gene critical for growth in sulfur-limited medium PMID:40205732
- KRE33: reduction of function, classical genetics PMID:25653167
- RPS19A: null, classical genetics PMID:16159874
- NDT80: null, systematic mutation set, lignocellulosic wheat straw hydrolysate (WSH) PMID:25287021
- SLM2: overexpression, systematic mutation set PMID:16455487
- FUN12: null, classical genetics PMID:17189426; reduction of function, classical genetics, severe slow-growth phenotype, similar to that of eIF5B∆ strain, with a doubling time 2.5-fold higher PMID:17189426; null, classical genetics PMID:21335519
- ADK1: null, classical genetics PMID:2848829; null, systematic mutation set, lignocellulosic wheat straw hydrolysate (WSH) PMID:25287021
- BUD2: null, systematic mutation set, nitrogen limitation, gene critical for growth in nitrogen-limited medium PMID:40205732; null, systematic mutation set, sulfur limitation, gene critical for growth in sulfur-limited medium PMID:40205732
- THI6: null, systematic mutation set, lignocellulosic wheat straw hydrolysate (WSH) PMID:25287021
- YPC1 (phytoceramidase): null, systematic mutation set, nitrogen limitation, gene critical for growth in nitrogen-limited medium PMID:40205732
- MET28: null, systematic mutation set, sulfur limitation, gene critical for growth in sulfur-limited medium PMID:40205732
- YKL097C: null, systematic mutation set, sulfur limitation, gene critical for growth in sulfur-limited medium PMID:40205732
- KKQ8: null, systematic mutation set, sulfur limitation, gene critical for growth in sulfur-limited medium PMID:40205732
- PMR1: null, classical genetics, low Ca2+ medium PMID:1379856; null, systematic mutation set, lignocellulosic wheat straw hydrolysate (WSH) PMID:25287021
- VMA1: null, systematic mutation set, lignocellulosic wheat straw hydrolysate (WSH) PMID:25287021
- NAB3: overexpression, systematic mutation set PMID:16455487
- CTL1: null, systematic mutation set, sulfur limitation, gene critical for growth in sulfur-limited medium PMID:40205732
- DBP3: null, classical genetics, slow growth more exaggerated at 16 deg C PMID:9032262; overexpression, systematic mutation set PMID:16455487
- YML009W-B: null, systematic mutation set, nitrogen limitation, gene critical for growth in nitrogen-limited medium PMID:40205732; null, systematic mutation set, sulfur limitation, gene critical for growth in sulfur-limited medium PMID:40205732
- VAM6 (Vam6p): reduction of function, classical genetics PMID:7593182; null, systematic mutation set, lignocellulosic wheat straw hydrolysate (WSH) PMID:25287021
- TAM41: overexpression, systematic mutation set PMID:16455487; null, classical genetics PMID:23042293; reduction of function, classical genetics, YPD | permissive temperature (28°C) PMID:35321494; 1 more
- RPS27A (40S ribosomal protein eS27 RPS27A): null, systematic mutation set, nitrogen limitation, gene critical for growth in nitrogen-limited medium PMID:40205732
- LOT5: overexpression, systematic mutation set PMID:16455487
- ALK2: overexpression, systematic mutation set PMID:16455487
- ATG2: null, systematic mutation set, nitrogen limitation, gene critical for growth in nitrogen-limited medium PMID:40205732
- YIR021W-A: null, systematic mutation set, sulfur limitation, gene critical for growth in sulfur-limited medium PMID:40205732
- LYS9: null, systematic mutation set, nitrogen limitation, gene critical for growth in nitrogen-limited medium PMID:40205732; null, systematic mutation set, sulfur limitation, gene critical for growth in sulfur-limited medium PMID:40205732
- YBR138C: overexpression, systematic mutation set PMID:16455487; null, systematic mutation set, nitrogen limitation, gene critical for growth in nitrogen-limited medium PMID:40205732
- CUS2: null, systematic mutation set, sulfur limitation, gene critical for growth in sulfur-limited medium PMID:40205732
- TRM11: overexpression, systematic mutation set PMID:16455487
- ZAP1: null, homozygous diploid, systematic mutation set, low iron level in media PMID:14594803; overexpression, systematic mutation set PMID:16455487
- BOI2: overexpression, classical genetics, cells arrest large, round, and unbudded PMID:8666671
- ISD11: overexpression, systematic mutation set PMID:16455487
- CCR4: null, classical genetics PMID:22595243
- SSK22 (mitogen-activated protein kinase kinase kinase SSK22): null, systematic mutation set, nitrogen limitation, gene critical for growth in nitrogen-limited medium PMID:40205732
- SNF12: null, systematic mutation set, nitrogen limitation, gene critical for growth in nitrogen-limited medium PMID:40205732
- CYS3: null, systematic mutation set, sulfur limitation, gene critical for growth in sulfur-limited medium PMID:40205732
- RPL4A: dominant negative, classical genetics, dominant slow growth PMID:26447800; null, classical genetics, moderate growth defect PMID:26447800
- COG7: null, systematic mutation set, nitrogen limitation, gene critical for growth in nitrogen-limited medium PMID:40205732
- LSM5 (RNA-binding protein LSM5): null, systematic mutation set, anaerobic conditions (YPD plus ergosterol and Tween-80 in th, heterozygous null mutants were sporulated, dissected, and incubated anaerobically to test growth of  PMID:16630279
- SGV1 (cyclin-dependent serine/threonine protein kinase SGV1): null, classical genetics, extremely slow growth similar to the deletion mutant PMID:12972617; reduction of function, classical genetics, slow growth PMID:12972617; overexpression, systematic mutation set PMID:16455487
- YET1: null, systematic mutation set, sulfur limitation, gene critical for growth in sulfur-limited medium PMID:40205732
- BET1: overexpression, systematic mutation set PMID:16455487
- DBP5: dominant negative, classical genetics, overproduction of mutant version confers dominant lethal phenotype; same phenotype is observed for D PMID:21576265; reduction of function, classical genetics PMID:22963203
- REC114: null, systematic mutation set, sulfur limitation, gene critical for growth in sulfur-limited medium PMID:40205732
- AGC1: overexpression, systematic mutation set PMID:16455487
- SMT1: overexpression, classical genetics, YPGal, slow growth relative to controls when overexpressed PMID:35779633
- SND1: null, systematic mutation set, nitrogen limitation, gene critical for growth in nitrogen-limited medium PMID:40205732
- POL2 (DNA polymerase epsilon catalytic subunit): reduction of function, classical genetics, growth rates reduced to about half that of the wt PMID:2169349
- ASM4: overexpression, systematic mutation set PMID:16455487; overexpression, classical genetics, toxic; extreme growth defects at 30 and 37°C; toxicity is dependent on the amphipathic helix as asm4 PMID:37154843
- IKI3: null, classical genetics PMID:11296232
- MSB4: overexpression, systematic mutation set PMID:16455487
- CKB2: null, systematic mutation set, sulfur limitation, gene critical for growth in sulfur-limited medium PMID:40205732
- YDR230W: null, systematic mutation set, nitrogen limitation, gene critical for growth in nitrogen-limited medium PMID:40205732
- DOG2 (2-deoxyglucose-6-phosphatase): null, systematic mutation set, nitrogen limitation, gene critical for growth in nitrogen-limited medium PMID:40205732; null, systematic mutation set, sulfur limitation, gene critical for growth in sulfur-limited medium PMID:40205732
- ROX1 (Rox1p): overexpression, systematic mutation set PMID:16455487; null, systematic mutation set, sulfur limitation, gene critical for growth in sulfur-limited medium PMID:40205732
- YLL065W: overexpression, systematic mutation set PMID:16455487
- YPR150W: null, systematic mutation set, sulfur limitation, gene critical for growth in sulfur-limited medium PMID:40205732
- CUP9: null, systematic mutation set, nitrogen limitation, gene critical for growth in nitrogen-limited medium PMID:40205732; null, systematic mutation set, sulfur limitation, gene critical for growth in sulfur-limited medium PMID:40205732
- VHR2: overexpression, systematic mutation set PMID:16455487; overexpression, systematic mutation set, class 1 gene, negatively impacts growth for strains containing two chromosomes, 2B (2-chromosome Boe PMID:39043187
- IAI11: overexpression, systematic mutation set PMID:16455487
- ARB1: null, systematic mutation set, anaerobic conditions (YPD plus ergosterol and Tween-80 in th, heterozygous null mutants were sporulated, dissected, and incubated anaerobically to test growth of  PMID:16630279
- SEC62: overexpression, classical genetics, reduced growth at 25 and 30 deg C. PMID:36122759; overexpression, classical genetics, elevated temperature (37°C), severe growth defect at 37 deg C PMID:36122759
- STU1: overexpression, systematic mutation set, class 1 gene, negatively impacts growth for strains containing two chromosomes, 2B (2-chromosome Boe PMID:39043187
- YMR052C-A: overexpression, systematic mutation set PMID:16455487
- ATP6: null, classical genetics, rich glucose YPGA PMID:19269308; reduction of function, classical genetics, rich glucose YPGA, slightly decreased growth PMID:19269308; reduction of function, classical genetics, glucose | permissive temperature (28°C) PMID:29778688; 1 more
- ERJ5: null, systematic mutation set, nitrogen limitation, gene critical for growth in nitrogen-limited medium PMID:40205732
- GCN1: reduction of function, classical genetics PMID:8336737
- SCM4: overexpression, systematic mutation set PMID:16455487
- SDS23: null, systematic mutation set, nitrogen limitation, gene critical for growth in nitrogen-limited medium PMID:40205732
- GIS3: null, systematic mutation set, nitrogen limitation, gene critical for growth in nitrogen-limited medium PMID:40205732
- STM1: null, classical genetics, galactose as carbon source PMID:19666721
- PER1: overexpression, systematic mutation set PMID:16455487
- YNL095C (uncharacterized protein): null, systematic mutation set, sulfur limitation, gene critical for growth in sulfur-limited medium PMID:40205732
- RPL15B: null, systematic mutation set, nitrogen limitation, gene critical for growth in nitrogen-limited medium PMID:40205732; null, systematic mutation set, sulfur limitation, gene critical for growth in sulfur-limited medium PMID:40205732
- ALA1: overexpression, systematic mutation set PMID:16455487; reduction of function, classical genetics PMID:30124830
- VPS54: null, classical genetics PMID:11447599; null, homozygous diploid PMID:11447599
- YCR099C (uncharacterized protein): overexpression, systematic mutation set PMID:16455487; null, systematic mutation set, sulfur limitation, gene critical for growth in sulfur-limited medium PMID:40205732
- MRX18: null, systematic mutation set, nitrogen limitation, gene critical for growth in nitrogen-limited medium PMID:40205732
- TAP42: conditional, classical genetics, permissive temperature (30°C), poor growth relative to wt PMID:8756348; conditional, classical genetics, permissive temperature (23°C), slight decrease in growth rate relative to wt PMID:12820961
- DHH1 (DExD/H-box ATP-dependent RNA helicase DHH1): overexpression, systematic mutation set PMID:16455487; null, systematic mutation set, lignocellulosic wheat straw hydrolysate (WSH) PMID:25287021; null, classical genetics PMID:31323064
- NOP53: null, classical genetics, severe growth defect PMID:15686447
- LOC1: null, systematic mutation set, lignocellulosic wheat straw hydrolysate (WSH) PMID:25287021; null, classical genetics PMID:31323064
- DGK1: null, systematic mutation set, sulfur limitation, gene critical for growth in sulfur-limited medium PMID:40205732
- PPM2: null, systematic mutation set, sulfur limitation, gene critical for growth in sulfur-limited medium PMID:40205732
- OST4: null, classical genetics PMID:8621712
- VID22: null, systematic mutation set, lignocellulosic wheat straw hydrolysate (WSH) PMID:25287021
- ECM19 (Ecm19p): null, systematic mutation set, sulfur limitation, gene critical for growth in sulfur-limited medium PMID:40205732
- MDM31: null, systematic mutation set, sulfur limitation, gene critical for growth in sulfur-limited medium PMID:40205732
- MRPL44: null, systematic mutation set, nitrogen limitation, gene critical for growth in nitrogen-limited medium PMID:40205732; null, systematic mutation set, sulfur limitation, gene critical for growth in sulfur-limited medium PMID:40205732
- GSH2: null, systematic mutation set, lignocellulosic wheat straw hydrolysate (WSH) PMID:25287021; null, systematic mutation set, sulfur limitation, gene critical for growth in sulfur-limited medium PMID:40205732
- XRN1: null, systematic mutation set, lignocellulosic wheat straw hydrolysate (WSH) PMID:25287021
- PDL32 (putative ADP-ribose 1''-phosphate phosphatase): null, systematic mutation set, sulfur limitation, gene critical for growth in sulfur-limited medium PMID:40205732
- ROM2: null, systematic mutation set, lignocellulosic wheat straw hydrolysate (WSH) PMID:25287021
- VPS27: overexpression, systematic mutation set PMID:16455487; null, systematic mutation set, lignocellulosic wheat straw hydrolysate (WSH) PMID:25287021
- PEX2: overexpression, systematic mutation set PMID:16455487
- GND1: null, homozygous diploid PMID:23744286; null, classical genetics, glucose-containing, decreased reproductive capacity with the density of the cell population reduced by 58% after 12 hour PMID:39273244
- RRF1: null, systematic mutation set, sulfur limitation, gene critical for growth in sulfur-limited medium PMID:40205732
- MIM2: null, classical genetics, severely reduced growth at all tested temperatures PMID:22467864
- RSC1: overexpression, systematic mutation set PMID:16455487
- AIM41: overexpression, systematic mutation set, class 3 gene, negatively impacts growth for strains with 16 chromosomes but not those containing two PMID:39043187
- GRE1: null, systematic mutation set, nitrogen limitation, gene critical for growth in nitrogen-limited medium PMID:40205732
- STP3 (Stp3p): null, systematic mutation set, sulfur limitation, gene critical for growth in sulfur-limited medium PMID:40205732
- SPB4: dominant negative, classical genetics, wild type gene also present; mutant gene expressed from a galactose-inducible promoter PMID:16449635
- RAD2: overexpression, systematic mutation set PMID:16455487; overexpression, classical genetics, 2 micron based plasmid overexpression (10-40 copies/cell) PMID:20222011
- ERG3: null, systematic mutation set, nitrogen limitation, gene critical for growth in nitrogen-limited medium PMID:40205732
- YGR069W: null, systematic mutation set, nitrogen limitation, gene critical for growth in nitrogen-limited medium PMID:40205732; null, systematic mutation set, sulfur limitation, gene critical for growth in sulfur-limited medium PMID:40205732
- YAR1: null, classical genetics PMID:22570489
- MRE11: null, classical genetics PMID:16615892; null, systematic mutation set, lignocellulosic wheat straw hydrolysate (WSH) PMID:25287021; reduction of function, classical genetics PMID:34075539; 2 more
- VMA9: null, homozygous diploid, systematic mutation set, low iron level in media PMID:14594803
- RTC2: null, systematic mutation set, lignocellulosic wheat straw hydrolysate (WSH) PMID:25287021; null, systematic mutation set, nitrogen limitation, gene critical for growth in nitrogen-limited medium PMID:40205732
- PPN2: null, systematic mutation set, sulfur limitation, gene critical for growth in sulfur-limited medium PMID:40205732
- URA5: null, systematic mutation set, sulfur limitation, gene critical for growth in sulfur-limited medium PMID:40205732
- IRC25: null, classical genetics, permissive temperature (25°C) PMID:17707236; null, systematic mutation set, nitrogen limitation, gene critical for growth in nitrogen-limited medium PMID:40205732; null, systematic mutation set, sulfur limitation, gene critical for growth in sulfur-limited medium PMID:40205732
- RVS161 (amphiphysin-like protein RVS161): null, systematic mutation set, lignocellulosic wheat straw hydrolysate (WSH) PMID:25287021; null, systematic mutation set, sulfur limitation, gene critical for growth in sulfur-limited medium PMID:40205732
- DBR1: null, systematic mutation set, nitrogen limitation, gene critical for growth in nitrogen-limited medium PMID:40205732
- SLM3 (tRNA-5-taurinomethyluridine 2-sulfurtransferase): null, systematic mutation set, lignocellulosic wheat straw hydrolysate (WSH) PMID:25287021
- SPC98: overexpression, systematic mutation set PMID:16455487
- SBE22: null, systematic mutation set, sulfur limitation, gene critical for growth in sulfur-limited medium PMID:40205732
- PAN2: null, classical genetics PMID:9742129; overexpression, systematic mutation set PMID:16455487
- PEX27: null, systematic mutation set, nitrogen limitation, gene critical for growth in nitrogen-limited medium PMID:40205732
- YCP4: null, systematic mutation set, nitrogen limitation, gene critical for growth in nitrogen-limited medium PMID:40205732; null, systematic mutation set, sulfur limitation, gene critical for growth in sulfur-limited medium PMID:40205732
- MRPL19: null, systematic mutation set, nitrogen limitation, gene critical for growth in nitrogen-limited medium PMID:40205732; null, systematic mutation set, sulfur limitation, gene critical for growth in sulfur-limited medium PMID:40205732
- SFP1: null, systematic mutation set, lignocellulosic wheat straw hydrolysate (WSH) PMID:25287021
- BLS1: null, systematic mutation set, nitrogen limitation, gene critical for growth in nitrogen-limited medium PMID:40205732
- GPI16: repressible, classical genetics PMID:11598210; overexpression, systematic mutation set PMID:16455487
- CST6: null, classical genetics, slow growth PMID:11274415; overexpression, systematic mutation set PMID:16455487; null, classical genetics, YPD medium, ambient air, growth defect is rescued by elevated CO2 levels PMID:22253597; 1 more
- YML119W: null, systematic mutation set, nitrogen limitation, gene critical for growth in nitrogen-limited medium PMID:40205732; null, systematic mutation set, sulfur limitation, gene critical for growth in sulfur-limited medium PMID:40205732
- SSC1: conditional, classical genetics, permissive temperature (30°C) PMID:8707841; conditional, classical genetics, permissive temperature (24°C) PMID:22544056; overexpression, classical genetics, permissive temperature (30°C) PMID:29423676; 1 more
- BIO4: null, systematic mutation set, sulfur limitation, gene critical for growth in sulfur-limited medium PMID:40205732
- DED1: overexpression, classical genetics PMID:21884706
- AUR1: overexpression, systematic mutation set PMID:16455487
- PDR10: null, systematic mutation set, sulfur limitation, gene critical for growth in sulfur-limited medium PMID:40205732
- MID2: null, systematic mutation set, nitrogen limitation, gene critical for growth in nitrogen-limited medium PMID:40205732; null, systematic mutation set, sulfur limitation, gene critical for growth in sulfur-limited medium PMID:40205732
- YDR194W-A (uncharacterized protein): null, systematic mutation set, nitrogen limitation, gene critical for growth in nitrogen-limited medium PMID:40205732; null, systematic mutation set, sulfur limitation, gene critical for growth in sulfur-limited medium PMID:40205732
- GCD6: reduction of function, classical genetics PMID:17526738
- IRC2: null, systematic mutation set, lignocellulosic wheat straw hydrolysate (WSH) PMID:25287021
- YKR015C: null, systematic mutation set, nitrogen limitation, gene critical for growth in nitrogen-limited medium PMID:40205732; null, systematic mutation set, sulfur limitation, gene critical for growth in sulfur-limited medium PMID:40205732
- STN1: repressible, classical genetics, 5‐Adamantyl‐IAA dependent growth retardation PMID:38923089
- DDR48: overexpression, classical genetics PMID:37744150
- SUR7: overexpression, systematic mutation set PMID:16455487; null, systematic mutation set, nitrogen limitation, gene critical for growth in nitrogen-limited medium PMID:40205732; null, systematic mutation set, sulfur limitation, gene critical for growth in sulfur-limited medium PMID:40205732
- BDS1: null, systematic mutation set, nitrogen limitation, gene critical for growth in nitrogen-limited medium PMID:40205732
- MKK2: null, systematic mutation set, sulfur limitation, gene critical for growth in sulfur-limited medium PMID:40205732
- IRC19: null, systematic mutation set, nitrogen limitation, gene critical for growth in nitrogen-limited medium PMID:40205732
- BZZ1: null, systematic mutation set, sulfur limitation, gene critical for growth in sulfur-limited medium PMID:40205732
- YLR012C: null, systematic mutation set, nitrogen limitation, gene critical for growth in nitrogen-limited medium PMID:40205732
- HSE1 (ESCRT-0 subunit protein HSE1): overexpression, systematic mutation set PMID:16455487
- VPS4: null, systematic mutation set, lignocellulosic wheat straw hydrolysate (WSH) PMID:25287021
- FHL1: null, systematic mutation set, anaerobic conditions (YPD plus ergosterol and Tween-80 in th, heterozygous null mutants were sporulated, dissected, and incubated anaerobically to test growth of  PMID:16630279
- AIM21: null, systematic mutation set, nitrogen limitation, gene critical for growth in nitrogen-limited medium PMID:40205732
- RIF1: null, classical genetics, permissive temperature (25°C) PMID:37140180
- IST2: overexpression, classical genetics, strong growth defect when overexpressed PMID:38478607
- SRB4: conditional, classical genetics, permissive temperature (30°C) PMID:26240385
- COX18 (membrane insertase COX18): null, systematic mutation set, lignocellulosic wheat straw hydrolysate (WSH) PMID:25287021
- SAH1 (adenosylhomocysteinase): null, systematic mutation set, anaerobic conditions (YPD plus ergosterol and Tween-80 in th, heterozygous null mutants were sporulated, dissected, and incubated anaerobically to test growth of  PMID:16630279; null, classical genetics PMID:28366644; null, classical genetics, YPD PMID:29414770
- TPC1: overexpression, systematic mutation set PMID:16455487; null, systematic mutation set, nitrogen limitation, gene critical for growth in nitrogen-limited medium PMID:40205732
- YOR012W: null, systematic mutation set, sulfur limitation, gene critical for growth in sulfur-limited medium PMID:40205732
- PCD1: null, systematic mutation set, nitrogen limitation, gene critical for growth in nitrogen-limited medium PMID:40205732
- SPC29 (Spc29p): overexpression, systematic mutation set PMID:16455487
- HHT1: reduction of function, classical genetics PMID:22553361
- SAC1: null, systematic mutation set, lignocellulosic wheat straw hydrolysate (WSH) PMID:25287021
- MSI1: overexpression, systematic mutation set PMID:16455487; null, systematic mutation set, nitrogen limitation, gene critical for growth in nitrogen-limited medium PMID:40205732
- TAT2: null, systematic mutation set, nitrogen limitation, gene critical for growth in nitrogen-limited medium PMID:40205732; null, systematic mutation set, sulfur limitation, gene critical for growth in sulfur-limited medium PMID:40205732
- YBL070C: overexpression, systematic mutation set PMID:16455487
- SRV2: null, classical genetics, decreased growth at all temperatures tested PMID:23135996; null, systematic mutation set, nitrogen limitation, gene critical for growth in nitrogen-limited medium PMID:40205732
- CAJ1: overexpression, classical genetics, permissive temperature (30°C), slow growth at 30 deg C, when expressed from the TEF1 but not the ADH1 promoter PMID:32777224
- GRX4: overexpression, systematic mutation set PMID:16455487; null, systematic mutation set, nitrogen limitation, gene critical for growth in nitrogen-limited medium PMID:40205732
- YPQ1 (cationic amino acid transporter): overexpression, systematic mutation set PMID:16455487
- CHP1: null, systematic mutation set, nitrogen limitation, gene critical for growth in nitrogen-limited medium PMID:40205732; null, systematic mutation set, sulfur limitation, gene critical for growth in sulfur-limited medium PMID:40205732
- CHA4: null, systematic mutation set, sulfur limitation, gene critical for growth in sulfur-limited medium PMID:40205732
- HPR1: null, classical genetics, permissive temperature (30°C) | sorbitol (1 M) PMID:12395202; null, classical genetics PMID:17960421; reduction of function, classical genetics, phenotype is intermediate between wild-type and hpr1-deltaK PMID:17960421; 1 more
- PAM1: overexpression, systematic mutation set PMID:16455487
- FLX1: overexpression, systematic mutation set PMID:16455487
- UBC11: null, systematic mutation set, sulfur limitation, gene critical for growth in sulfur-limited medium PMID:40205732
- VPS41: reduction of function, classical genetics PMID:7593182; null, systematic mutation set, lignocellulosic wheat straw hydrolysate (WSH) PMID:25287021
- YPR147C: null, systematic mutation set, sulfur limitation, gene critical for growth in sulfur-limited medium PMID:40205732
- GLG1: null, systematic mutation set, nitrogen limitation, gene critical for growth in nitrogen-limited medium PMID:40205732

Phenotype: vegetative growth: decreased
Growth under standard culture conditions (liquid or solid media).
Child terms with annotated genes: vegetative growth: decreased (glucose) (1); vegetative growth: decreased (5-hydroxymethylfurfural | acetic acid | furfural) (214); vegetative growth: decreased (phenylalanine) (1); vegetative growth: decreased (D-glucose) (1); vegetative growth: decreased (paraquat) (1); vegetative growth: decreased (iron(2+) sulfate) (1); vegetative growth: decreased (tyrosine) (1); vegetative growth: decreased (sirolimus) (2); vegetative growth: decreased (sodium chloride) (2); vegetative growth: decreased (D-serine) (1); vegetative growth: decreased (lithium chloride) (1); vegetative growth: decreased (6-azauracil) (1); vegetative growth: decreased (cadmium(2+)) (1); vegetative growth: decreased (thiamine(1+)) (1); vegetative growth: decreased (zinc dichloride) (2); vegetative growth: decreased (oleate) (1)
